Organism: Homo sapiens
Source: Harmonizome dataset DisGeNET Gene-Disease Associations
Set type: disease
Association: gene-disease associations curated from genetic association studies
Measurement: genetic association by data aggregation from genome-wide association and other genetic association studies

Genes (29):
- ACE2 (angiotensin converting enzyme 2)
- ACTB (actin beta)
- ADRB3 (adrenoceptor beta 3)
- ARSL (arylsulfatase L)
- COL18A1 (collagen type XVIII alpha 1 chain)
- CPAP (centrosome assembly and centriole elongation protein)
- CRP (C-reactive protein)
- FGG (fibrinogen gamma chain)
- FOXO1 (forkhead box O1)
- FSTL1 (follistatin like 1)
- GH1 (growth hormone 1)
- GRK2 (G protein-coupled receptor kinase 2)
- GSTM1 (glutathione S-transferase mu 1)
- GSTT1 (glutathione S-transferase theta 1)
- IGFBP2 (insulin like growth factor binding protein 2)
- IL6 (interleukin 6)
- LCN2 (lipocalin 2)
- LGALS3 (galectin 3)
- MMP9 (matrix metallopeptidase 9)
- MPO (myeloperoxidase)
- NOS3 (nitric oxide synthase 3)
- PPARGC1A (PPARG coactivator 1 alpha)
- PPARGC1B (PPARG coactivator 1 beta)
- PTH (parathyroid hormone)
- SLC2A2 (solute carrier family 2 member 2)
- SPP1 (secreted phosphoprotein 1)
- TGM2 (transglutaminase 2)
- TNC (tenascin C)
- VEGFB (vascular endothelial growth factor B)

Gene list: Left Ventricular Diastolic Dysfunction
Link: https://www.disgenet.org/browser/0/1/0/C1273070
